Disease: diffuse large B-cell lymphoma
Species: Xenopus tropicalis
Database: Alliance of Genome Resources disease annotations
Description: A large B-cell lymphoma that is consisting of medium-sized to large B cells with a diffuse growth pattern.
Identifier: DOID:0050745
Synonyms: diffuse histiocytic lymphoma; diffuse histiocytic lymphomas; diffuse large cell lymphoma; diffuse large-cell lymphomas; diffuse large lymphoid lymphoma; DLBCL
Parent terms: is a large B-cell lymphoma
Evidence codes: IEA electronic annotation

Associated genes (31):
- bcl2l2 (BCL2-like 2): marker via orthology, IEA based on BCL2L2 (Hsa)
- bcl6 (BCL6, transcription repressor): marker via orthology, IEA based on BCL6 (Hsa) | implicated via orthology, IEA based on BCL6 (Hsa)
- card11 (caspase recruitment domain family member 11): implicated via orthology, IEA based on CARD11 (Hsa)
- cd22 (CD22 molecule): implicated via orthology, IEA based on CD22 (Hsa)
- cd40 (CD40 molecule, TNF receptor superfamily member 5): implicated via orthology, IEA based on CD40 (Hsa)
- cd79b (CD79b molecule): implicated via orthology, IEA based on CD79B (Hsa)
- dicer1 (dicer 1, ribonuclease III): marker via orthology, IEA based on DICER1 (Hsa)
- ezh2 (enhancer of zeste 2 polycomb repressive complex 2 subunit): marker via orthology, IEA based on EZH2 (Hsa)
- fcgr1 (Fc receptor, IgG, high affinity I): implicated via orthology, IEA based on FCGR2A (Hsa)
- fcrla (high affinity immunoglobulin gamma Fc receptor I): implicated via orthology, IEA based on FCGR2A (Hsa)
- fcrlb (Fc receptor like B): implicated via orthology, IEA based on FCGR2A (Hsa)
- gstm1 (glutathione S-transferase mu 1): implicated via orthology, IEA based on GSTM1 (Hsa)
- gstt1 (glutathione S-transferase theta 1): implicated via orthology, IEA based on GSTT1 (Hsa)
- il21r (interleukin 21 receptor): implicated via orthology, IEA based on IL21R (Hsa)
- irf4 (interferon regulatory factor 4): marker via orthology, IEA based on IRF4 (Hsa)
- LOC100490385 (glutathione S-transferase P 1): implicated via orthology, IEA based on GSTP1 (Hsa)
- LOC100494132 (Fc receptor-like protein 6): implicated via orthology, IEA based on FCGR2A (Hsa)
- LOC100494460 (Fc receptor-like protein 2): implicated via orthology, IEA based on FCGR2A (Hsa)
- LOC100494743 (intercellular adhesion molecule 5): marker via orthology, IEA based on ICAM1 (Hsa)
- LOC100494903 (intercellular adhesion molecule 5): marker via orthology, IEA based on ICAM1 (Hsa)
- LOC101730710 (glutathione S-transferase P 1): implicated via orthology, IEA based on GSTP1 (Hsa)
- LOC116406858 (high affinity immunoglobulin gamma Fc receptor I-like): implicated via orthology, IEA based on FCGR2A (Hsa)
- LOC116406860 (Fc receptor-like protein 3): implicated via orthology, IEA based on FCGR2A (Hsa)
- mki67 (marker of proliferation Ki-67): marker via orthology, IEA based on MKI67 (Hsa)
- mthfr (methylenetetrahydrofolate reductase (NAD(P)H)): implicated via orthology, IEA based on MTHFR (Hsa)
- myd88 (myeloid differentiation primary response 88): implicated via orthology, IEA based on MYD88 (Hsa)
- nfkbia (NFKB inhibitor alpha): implicated via orthology, IEA based on NFKBIA (Hsa)
- prdm1 (PR domain 1): marker via orthology, IEA based on PRDM1 (Hsa)
- smurf2 (SMAD specific E3 ubiquitin protein ligase 2): implicated via orthology, IEA based on Smurf2 (Mmu)
- tp53 (tumor protein p53): implicated via orthology, IEA based on Trp53 (Mmu)
- XB5960289 (provisional ortholog of Fc receptor like 4): implicated via orthology, IEA based on FCGR2A (Hsa)
